ectodermal placode development (GO:0071696)
Danio rerio, FishEnrichr library GO Biological Process GeneRIF Predicted zscore

Set type: genes predicted for the term from their co-expression with genes already linked to it

Genes (113):
actl6a, ajuba, akap12b, alcamb, apela, arf1, bmp2b, cad, cdkn1ca, cdx1a, cdx4, cemip2, cers2b, chrd, crabp2b, csad, cyp26a1, cyp2aa9, dhfr, dkk1b, dld, dlx3b, e2f7, efnb2b, elavl1a,
etv4, ewsr1a, fbl, fgf10b, fgf24, fgf3, fgf4, fgfr1a, foxa2, foxa3, foxi1, frem1b, fzd7a, gar1, gata5, gata6, gfi1aa, gli2a, gpc4, greb1, grhl1, gsc, gspt1l, has2, hdac1,
her1, her8a, hes3, hes6, hmcn2, hoxb1a, hspb1, igf2bp1, irx7, ism1, jupa, krt8, lama1, lamb1a, lft1, lft2, lig3, meox1, metap2b, msgn1, mttp, myf5, nkx2.7, nog1, nom1,
nucleolin, olig4, otol1a, otx2a, pcsk5a, pes1, prickle1a, prpf8, rax, rbm24a, ripply1, s100s, sae1, sec31a, selenon, sfrp1a, slc16a1b, slc17a8, smarca4a, smo, snai1a, snai1b, sox21a, sox32, sp5l,
ssrp1a, tbx16l, tbxta, tfap2a, tp63, utp25, vangl2, wee1, wnt3a, wnt5b, yap1, ybx1, znfl1
